# multivesicular body sorting pathway

Organism: Sus scrofa
Source: Gene Ontology annotations
Aspect: biological process
Evidence codes: IBA biological aspect of ancestor; IEA electronic annotation; ISS sequence or structural similarity

A vesicle-mediated transport process in which transmembrane proteins are ubiquitylated to facilitate their entry into luminal vesicles of multivesicular bodies (MVBs); upon subsequent fusion of MVBs with lysosomes or vacuoles, the cargo proteins are degraded.

Genes annotated directly (1):
- EXPH5 (exophilin 5): involved in, ISS; IBA; IEA

Genes annotated directly: involved in, IEA (11):
CHMP1A CHMP2A CHMP2B CHMP4A CHMP5 CHMP6 RAB27A RAB27B SNF8 SYTL4 VPS25

Further genes annotated to more specific terms (13):
CHMP4B, MVB12A, PTPN23, RILP, RUFY4, STAM, UBXN6, VCP, VPS28, VPS36, VPS4A, VPS4B, VTA1

Identifier: GO:0071985
Parent terms: is a vesicle-mediated transport
Child terms with annotated genes: endosome transport via multivesicular body sorting pathway (21)
